Set: multivesicular body lumen
Species: Homo sapiens
Database: Harmonizome dataset GO Cellular Component Annotations 2025
Link: http://amigo.geneontology.org/amigo/term/GO:0097486
Set type: cellular component
Association: gene-cellular component associations from curated gene annotations
Measurement: association by literature curation

Genes (7):
CTSH, NAPSA, PGA3, PGA4, PGA5, SFTPB, SFTPC
